MED27 (Homo sapiens): relations recorded in curated interaction databases

MED27 interacts with ACAD11 (BioGRID) [PMID 24981860]; AFP (IntAct/BioGRID) [PMID 21988832]; APOA2 (BioGRID) [PMID 24981860]; AR (BioGRID) [PMID 33640491]; ARFGAP1 (IntAct/BioGRID) [PMID 21988832]; ATG16L1 (BioGRID) [PMID 30196744]; ATXN1 (IntAct/BioGRID) [PMID 25959826]; BRD4 (BioGRID) [PMID 30554943, 32416067]; CCNC (IntAct/BioGRID) [PMID 24981860, 26186194, 28514442, 33961781, 35271311]; CCNF (BioGRID) [PMID 33729478]; CCNH (IntAct) [PMID 33707221]; CDK19 (IntAct/BioGRID) [PMID 15175163, 23602568, 24981860, 26186194, 28514442, 32707033 and 1 more]; CDK7 (IntAct) [PMID 33707221]; CDK8 (IntAct/BioGRID) [PMID 15175163, 23602568, 24981860, 26186194, 26496610, 28514442 and 3 more]; CPSF1 (BioGRID) [PMID 29395067]; DHX15 (DIP) [PMID 18562274]; EPAS1 (BioGRID) [PMID 23275444]; ERCC2 (IntAct) [PMID 33707221]; ERCC3 (IntAct/DIP) [PMID 18562274, 33707221]; ESR1 (IntAct/BioGRID) [PMID 20348541, 31527615]; ESR2 (IntAct) [PMID 21182203]; FBXL19 (BioGRID) [PMID 33961781]; FBXO7 (BioGRID) [PMID 27503909]; FBXW7 (BioGRID) [PMID 23322298]; GTF2A1 (IntAct) [PMID 33707221].
MED27 interacts with GTF2A2 (IntAct) [PMID 33707221]; GTF2B (IntAct/DIP) [PMID 18562274, 33707221]; GTF2E1 (IntAct) [PMID 33707221]; GTF2E2 (IntAct) [PMID 33707221]; GTF2F1 (IntAct) [PMID 33707221]; GTF2F2 (IntAct/DIP) [PMID 18562274, 33707221]; GTF2H1 (IntAct/DIP) [PMID 18562274, 33707221]; GTF2H2 (IntAct) [PMID 33707221]; GTF2H3 (IntAct) [PMID 33707221]; GTF2H4 (IntAct) [PMID 33707221]; GTF2H5 (IntAct) [PMID 33707221]; H1-0 (BioGRID) [PMID 35271311]; H2AC14 (BioGRID) [PMID 35271311]; H2AC21 (BioGRID) [PMID 35271311]; H2AJ (BioGRID) [PMID 35271311]; H2AZ1 (BioGRID) [PMID 35271311]; H2BC21 (BioGRID) [PMID 35271311]; H2BC26 (BioGRID) [PMID 35271311]; HNRNPL (BioGRID) [PMID 28611215]; INTS1 (DIP) [PMID 18562274]; INTS10 (DIP) [PMID 18562274]; INTS12 (DIP) [PMID 18562274]; INTS2 (DIP) [PMID 18562274]; INTS6 (DIP) [PMID 18562274]; MACROH2A1 (BioGRID) [PMID 35271311].
MED27 interacts with MACROH2A2 (BioGRID) [PMID 35271311]; MARCHF5 (BioGRID) [PMID 34964862]; MED1 (IntAct/BioGRID) [PMID 15175163, 15989967, 20133760, 22939629, 24882805, 24981860 and 4 more]; MED10 (IntAct/BioGRID) [PMID 14576168, 15175163, 15989967, 24882805, 24981860, 26344197 and 3 more]; MED11 (IntAct/BioGRID) [PMID 15175163, 24882805, 24981860, 26344197, 33707221, 35271311]; MED12 (IntAct/BioGRID) [PMID 15175163, 20133760, 22939629, 24981860, 26344197, 26496610 and 3 more]; MED12L (BioGRID) [PMID 24981860]; MED13 (IntAct/BioGRID) [PMID 15175163, 24981860, 26344197, 29568061, 35271311]; MED13L (IntAct/BioGRID) [PMID 15175163, 24981860, 26344197, 35271311]; MED14 (IntAct/BioGRID) [PMID 9989412, 15175163, 22939629, 24882805, 24981860, 26344197 and 2 more]; MED15 (IntAct/BioGRID) [PMID 15175163, 24882805, 24981860, 26344197, 33707221, 35271311]; MED16 (IntAct/BioGRID) [PMID 15175163, 24882805, 24981860, 26344197, 33707221, 35271311]; MED17 (IntAct/DIP/BioGRID) [PMID 15175163, 18562274, 24882805, 24981860, 26344197, 33707221 and 2 more]; MED18 (IntAct/BioGRID) [PMID 15175163, 20133760, 24882805, 24981860, 26344197, 28514442 and 3 more]; MED19 (BIND/IntAct/BioGRID/HPRD) [PMID 12584197, 14576168, 15175163, 21729782, 24882805, 24981860 and 6 more]; MED20 (IntAct/BioGRID) [PMID 15175163, 24882805, 24981860, 25281560, 26344197, 33707221 and 2 more]; MED21 (IntAct/BioGRID) [PMID 15175163, 24882805, 24981860, 28514442, 33707221, 33961781 and 1 more]; MED22 (BIND/IntAct/BioGRID/HPRD) [PMID 12584197, 15175163, 24882805, 24981860, 33707221, 33961781 and 1 more]; MED23 (IntAct/BioGRID) [PMID 15175163, 24882805, 25281560, 33707221, 33961781, 35271311]; MED24 (IntAct/BioGRID) [PMID 15175163, 24882805, 24981860, 26344197, 33707221, 33961781 and 1 more]; MED25 (IntAct/BioGRID) [PMID 24882805, 33707221, 35271311]; MED26 (IntAct/BioGRID) [PMID 15175163, 21729782, 24882805, 24981860, 35271311]; MED28 (IntAct/BioGRID) [PMID 15175163, 20133760, 24882805, 24981860, 33707221, 33961781 and 1 more]; MED29 (IntAct/BioGRID) [PMID 15175163, 24882805, 24981860, 26344197, 33707221, 33961781 and 1 more]; MED30 (BIND/IntAct/BioGRID/HPRD) [PMID 12584197, 15175163, 24882805, 24981860, 26344197, 33707221 and 1 more].
MED27 interacts with MED31 (IntAct/BioGRID) [PMID 15175163, 24882805, 24981860, 33707221, 35271311]; MED4 (IntAct/BioGRID) [PMID 15175163, 22939629, 24882805, 24981860, 25281560, 26344197 and 3 more]; MED6 (IntAct/BioGRID) [PMID 15175163, 24882805, 24981860, 26344197, 33707221, 35271311]; MED7 (IntAct/BioGRID) [PMID 15175163, 24882805, 24981860, 26186194, 28514442, 33707221 and 2 more]; MED8 (IntAct/BioGRID/HPRD) [PMID 12584197, 15175163, 24882805, 24981860, 26344197, 33707221 and 1 more]; MED9 (IntAct/BioGRID/HPRD) [PMID 14638676, 15175163, 24882805, 24981860, 33707221, 35271311]; MNAT1 (IntAct) [PMID 33707221]; MYC (BioGRID) [PMID 30415952]; MYZAP (BioGRID) [PMID 24981860]; NELFA (DIP) [PMID 18562274]; NELFB (DIP) [PMID 18562274]; NELFCD (DIP) [PMID 18562274]; NELFE (DIP) [PMID 18562274]; NUDCD1 (IntAct) [PMID 29021621]; POLR2A (IntAct/DIP/BioGRID) [PMID 18562274, 24981860, 33707221, 35271311]; POLR2B (IntAct/DIP/BioGRID) [PMID 18562274, 24981860, 33707221, 35271311]; POLR2C (IntAct/DIP/BioGRID) [PMID 18562274, 24981860, 33707221, 35271311]; POLR2D (IntAct/BioGRID) [PMID 24981860, 33707221, 35271311]; POLR2E (IntAct/DIP/BioGRID) [PMID 18562274, 24981860, 33707221, 35271311]; POLR2F (IntAct/BioGRID) [PMID 24981860, 33707221, 33961781]; POLR2G (IntAct/BioGRID) [PMID 24981860, 33707221]; POLR2H (IntAct/DIP/BioGRID) [PMID 18562274, 24981860, 33707221]; POLR2I (IntAct/BioGRID) [PMID 24981860, 33707221]; POLR2J (IntAct/DIP/BioGRID) [PMID 18562274, 24981860, 33707221]; POLR2K (IntAct/BioGRID) [PMID 24981860, 33707221].
MED27 interacts with POLR2L (IntAct/BioGRID) [PMID 24981860, 33707221]; POLR2M (IntAct/BioGRID) [PMID 24981860]; PRMT5 (DIP) [PMID 18562274]; QKI (BioGRID) [PMID 20133760]; RAF1 (BioGRID) [PMID 36244648]; RBPJ (IntAct/BioGRID) [PMID 21988832]; RECQL5 (DIP/BioGRID) [PMID 18562274, 24981860]; RPAP2 (BioGRID) [PMID 24981860]; RPRD2 (BioGRID) [PMID 24981860]; SCAF4 (BioGRID) [PMID 24981860]; SIRT6 (BioGRID) [PMID 34244565]; SOX5 (IntAct/BioGRID) [PMID 21988832]; STN1 (BioGRID) [PMID 20133760]; SUPT5H (DIP) [PMID 18562274]; SUPT6H (DIP) [PMID 18562274]; TADA2A (BioGRID) [PMID 20508642]; TBP (IntAct) [PMID 33707221]; TCEA1 (DIP) [PMID 18562274]; TNRC6A (BioGRID) [PMID 28813667]; TOP2A (BioGRID) [PMID 35271311]; TOP2B (BioGRID) [PMID 35271311]; TP53BP1 (IntAct/BioGRID) [PMID 29656893]; TRIP4 (BioGRID) [PMID 20133760]; ZC3H13 (BioGRID) [PMID 20133760]; ZCCHC10 (BioGRID) [PMID 33961781].
MED27 interacts with ZNF512 (BioGRID) [PMID 35271311].
MED27 is in a complex with CCNC (CORUM) [PMID 10198638, 10882111, 15175163]; CDK19 (CORUM) [PMID 15175163]; CDK8 (CORUM) [PMID 10198638, 10882111, 15175163]; MED1 (IntAct/CORUM) [PMID 9989412, 10198638, 10377381, 10882111, 14576168, 14681455 and 2 more]; MED10 (IntAct/CORUM) [PMID 10198638, 10882111, 14576168, 14681455, 15175163, 35725906]; MED11 (IntAct/CORUM) [PMID 14576168, 14681455, 15175163, 35725906]; MED12 (CORUM) [PMID 10198638, 10882111, 15175163]; MED13 (CORUM) [PMID 10198638, 10882111, 14576168, 15175163]; MED13L (CORUM) [PMID 14576168, 15175163]; MED14 (IntAct/CORUM) [PMID 9989412, 10198638, 10377381, 10882111, 14576168, 14681455 and 2 more]; MED15 (IntAct/CORUM) [PMID 14576168, 14681455, 15175163, 35725906]; MED16 (IntAct/CORUM) [PMID 10198638, 10882111, 14576168, 14681455, 15175163, 35725906]; MED17 (IntAct/CORUM) [PMID 9989412, 10198638, 10377381, 10882111, 14576168, 14681455 and 2 more]; MED18 (IntAct/CORUM) [PMID 14576168, 14681455, 15175163, 35725906]; MED19 (IntAct/CORUM) [PMID 14576168, 14681455, 15175163, 35725906]; MED20 (IntAct/CORUM) [PMID 10882111, 14576168, 14681455, 15175163, 35725906]; MED21 (IntAct/CORUM) [PMID 10198638, 10882111, 14576168, 14681455, 15175163, 35725906]; MED22 (IntAct/CORUM) [PMID 14576168, 14681455, 15175163, 35725906]; MED23 (IntAct/CORUM) [PMID 9989412, 10377381, 14576168, 14681455, 15175163, 35725906]; MED24 (IntAct/CORUM) [PMID 9989412, 10198638, 10377381, 10882111, 14576168, 14681455 and 2 more]; MED25 (IntAct/CORUM) [PMID 14576168, 14681455, 15175163, 35725906]; MED26 (IntAct/CORUM) [PMID 9989412, 10377381, 14576168, 14681455, 15175163, 35725906]; MED28 (IntAct/CORUM) [PMID 14681455, 15175163, 35725906]; MED29 (IntAct/CORUM) [PMID 14576168, 14681455, 15175163, 35725906]; MED30 (IntAct/CORUM) [PMID 14576168, 14681455, 15175163, 35725906].
MED27 is in a complex with MED31 (IntAct/CORUM) [PMID 10198638, 10882111, 14576168, 14681455, 15175163, 35725906]; MED4 (IntAct/CORUM) [PMID 10198638, 14576168, 14681455, 15175163, 35725906]; MED6 (IntAct/CORUM) [PMID 10198638, 10882111, 14576168, 14681455, 15175163, 35725906]; MED7 (IntAct/CORUM) [PMID 9989412, 10377381, 10882111, 14576168, 14681455, 15175163 and 1 more]; MED8 (IntAct/CORUM) [PMID 14576168, 14681455, 15175163, 35725906]; MED9 (IntAct/CORUM) [PMID 14681455, 15175163, 35725906]; OPA1 (CORUM) [PMID 14576168]; THRA (CORUM) [PMID 10198638]; THRAP3 (CORUM) [PMID 10198638, 10882111].